Organism: Homo sapiens
Source: Enrichr library Rare Diseases AutoRIF ARCHS4 Predictions
Set type: genes associated with a disease
Resource: https://amp.pharm.mssm.edu/geneshot/

Genes (200):
ACACA, ADAMTS5, AFDN, AFF4, AGO2, AHCTF1, AKAP11, ANAPC1, ANKRD17, ARFGEF1, ARHGEF12, ARID1A, ARID1B, ASPM, ATP11C, ATR, BAZ1B, BDP1, BIRC6, BLOC1S6, BLTP1, BMPR2, C1QTNF3, CAPRIN1, CCDC14,
CEP170, CEP350, CHD1, CHD4, CHD6, CKAP5, CNOT1, CPLANE1, CREBZF, DCN, DDHD1, DDI2, DDX17, DICER1, DMXL1, DNAJC10, DST, DYNC1H1, ECPAS, EIF3A, EIF4B, EIF4G3, ELK4, EP300, EP400,
FRAS1, FRK, FRYL, FUBP1, GCN1, GOLGA4, GOLGB1, GTF2I, HEATR1, HECTD1, HECTD4, HELZ, HERC1, HERC2, HNRNPU, HP1BP3, HTT, ICE1, ILF3, INTU, IPO7, KAT6A, KDM1A, KDM3B, KIF5B,
KMT2A, KMT2C, KTN1, LARP1, LRBA, LRP6, LRPPRC, MACF1, MDN1, MED13, MED13L, MGA, MIA3, MIB1, MIPOL1, MKI67, MTOR, MYCBP2, MYO9A, NF1, NFAT5, NIPBL, NKTR, NR2C2, NSD1,
NUFIP2, NUP153, NUP205, NUP58, PANK3, PCM1, PCNT, PDS5A, PHIP, POGZ, POLE, PRKDC, PRPF8, PRR14L, PRRC2B, PRRC2C, PSME4, PTPN11, PTPRS, PTPRU, QSER1, RALGAPA1, RANBP2, RBM12, RBM26,
REV3L, RIF1, RIMKLB, RNF169, RPAP2, SACS, SCAF11, SCAF8, SCARA5, SETD2, SETD5, SF3B1, SFPQ, SFT2D2, SHPRH, SLC25A36, SLK, SMARCAD1, SMC1A, SMG1, SNRNP200, SON, SPEN, SPTBN1, SRCAP,
SRRM2, SRSF10, STARD9, STRN, SYNE2, TAF1, TAOK1, TASOR, TASOR2, TMEM245, TNRC6A, TOP2B, TOPBP1, TPR, TRIM33, TRIO, TRIP12, TRRAP, U2SURP, UBE3A, UBN2, UBR1, UBR4, UBR5, UBXN7,
UGGT1, URB1, USP24, USP34, UTP20, UTRN, VPS13A, VPS13B, VPS13C, VPS13D, WAPL, WASH5P, WDFY3, WNK1, WNT2, XPO1, YLPM1, ZC3H11A, ZKSCAN8, ZMYM2, ZMYM4, ZNF292, ZNF507, ZNF609, ZNF704

Gene list: Diabetes hypogonadism deafness mental retardation
